# L-threonine catabolic process

Organism: Pseudomonas aeruginosa PAO1
Source: Gene Ontology annotations
Aspect: biological process
Evidence codes: IBA biological aspect of ancestor; IEA electronic annotation

The chemical reactions and pathways resulting in the breakdown of L-threonine.

Genes annotated directly (3):
- ltaE: involved in, IEA
- PA0851 (hypothetical protein): involved in, IBA
- PA0902 (hypothetical protein): involved in, IBA

Identifier: GO:0006567
Synonyms: threonine breakdown; threonine catabolism; threonine degradation
Parent terms: is a L-threonine metabolic process; is a amino acid catabolic process; is a proteinogenic amino acid catabolic process
